Set: neurodegeneration
Species: Homo sapiens
Database: Harmonizome dataset Phosphosite Textmining Biological Term Annotations
Description: a retrogressive impairment of function or destruction of neural tissue (Mammalian Phenotype Ontology, MP_0002229)
Set type: biological term
Association: protein-biological term associations by occurrence of biological term in abstracts of publications describing phosphosite on protein
Measurement: association by text-mining

Genes (56):
AKT1, APP, ATM, ATXN1, CAMKK2, CASP6, CDK5, CDK5R1, CLCN3, CREB1, DLG4, DNAJC5, DNM1L, E2F4, EIF4EBP1, ERBB2, GRIN1, GRIN2A, GRIN2B, GSK3A, GSK3B, HTRA2, HTT, KCNB1, MAP1LC3A,
MAPK1, MAPK14, MAPK3, MAPK8, MAPT, MARK2, MEF2A, MEF2D, NFKB2, NSMF, PAK1, PIK3C3, PINK1, PPP1R1B, PPP2CA, PTK2B, RB1, RELA, RET, SNCA, SRC, STAT3, TARDBP, TP53, TUBB,
TUBB2B, TUBB3, TUBB4A, TUBB4B, WWOX, XRCC6
